# GOBP_SYNAPTIC_VESICLE_RECYCLING

Organism: Homo sapiens
Source: MSigDB 2026.2.Hs, GO biological process

synaptic vesicle recycling

Members (85):
ABCA13, ACTB, ACTG1, AMPH, AP1G1, AP2A1, AP2A2, AP2B1, AP2M1, AP2S1, AP3B2, AP3D1, AP3M2, AP3S1, AP3S2, ARF6, ARPC3, BIN1, BLOC1S6, BLTP1, BTBD8, CALM3, CANX, CAPN2, CDK5,
CLTA, CLTB, CTBP1, DGKQ, DIAPH1, DNAJC6, DNM1, DNM2, DNM3, EPS15L1, FCHO2, GAK, GIT1, GIT2, GRIPAP1, ITSN1, ITSN2, LRRK2, MX1, MX2, MYLK, NLGN1, NLGN3, OPHN1, PACSIN1,
PARK7, PIK3C3, PIP5K1C, PLAA, PLD2, PPP3CB, PPP3CC, PRKN, RAB27B, RAB3A, RAB5A, RAC1, ROCK1, SCRIB, SH3GL1, SH3GL2, SLC17A7, SLC2A4, SNCA, SNCB, SNCG, SNX9, STON1, STON2, STX1A,
STX1B, SYNJ1, SYNJ2, SYT1, SYT11, SYT7, TOR1A, VAMP2, WNT3A, WNT7A

Exact source: GO:0036465
